Organism: Gallus gallus
Source: Gene Ontology annotations
Aspect: biological process
Evidence codes: ISS sequence or structural similarity

Genes annotated directly (3):
- CHP1 (calcineurin like EF-hand protein 1): involved in, ISS
- THY1 (Thy-1 cell surface antigen): involved in, ISS
- HSPB1 (heat shock protein family B (small) member 1): involved in, ISS PMID:15135047

Further genes annotated to more specific terms (3):
- AIDA (axin interactor, dorsalization associated)
- PDCD4 (programmed cell death 4)
- PTPRJ (protein tyrosine phosphatase, receptor type J)

GO term: negative regulation of protein kinase activity
Any process that stops, prevents, or reduces the frequency, rate or extent of protein kinase activity.
Identifier: GO:0006469
Synonyms: down regulation of protein kinase activity; down-regulation of protein kinase activity; downregulation of protein kinase activity
Parent terms: is a negative regulation of protein phosphorylation; is a negative regulation of kinase activity; is a regulation of protein kinase activity
Child terms with annotated genes: negative regulation of protein serine/threonine kinase activity (4)
